Organism: Xenopus laevis
Source: Gene Ontology annotations
Aspect: cellular component
Evidence codes: IEA electronic annotation; ISS sequence or structural similarity

Genes annotated directly (1):
- cdk5.L (cyclin-dependent kinase 5 L homeolog): located in, ISS

Genes annotated directly: located in, IEA (4):
dlg3.L, dlg1.S, dlg4.S, dlg1.L

GO term: neuromuscular junction
The junction between the axon of a motor neuron and a muscle fiber. In response to the arrival of action potentials, the presynaptic button releases molecules of neurotransmitters into the synaptic cleft. These diffuse across the cleft and transmit the signal to the postsynaptic membrane of the muscle fiber, leading to a change in post-synaptic potential.
Identifier: GO:0031594
Parent terms: is a synapse
